establishment or maintenance of actin cytoskeleton polarity
Schizosaccharomyces pombe, Gene Ontology annotations

Any cellular process that results in the specification, formation or maintenance of polarized actin-based cytoskeletal structures.

Identifier: GO:0030950
Parent terms: is a actin cytoskeleton organization; is a establishment or maintenance of cytoskeleton polarity
Aspect: biological process
Evidence codes: IBA biological aspect of ancestor; IGI genetic interaction; IMP mutant phenotype

Genes annotated directly (8):
- end4 (clathrin adaptor End4): involved in, IMP PMID:15827087
- kin1 (MARK/PAR-1 kinase Kin1): involved in, IMP PMID:15050371
- nak1 (PAK-like kinase Nak1): involved in, IMP PMID:15731009
- orb6 (serine/threonine protein kinase Orb6): involved in, IMP PMID:19646873
- pom1 (DYRK family cell polarity protein kinase Pom1): involved in, IMP (happens during conjugation with cellular fusion) PMID:11950884
- rga8 (putatiRho-type GTPase-activating protein Rga8): involved in, IGI with shk1 PMID:14506270
- rho2 (Rho family GTPase Rho2): involved in, IMP PMID:11102532
- tea4 (tip elongation aberrant protein Tea4): involved in, IGI with for3 PMID:15809031; IMP PMID:15809031; IBA
